Organism: Mus musculus
Source: Mouse Genome Informatics, Mammalian Phenotype annotations of single-gene genotypes

Genes whose perturbation gives this phenotype (58):
- Washc4 (WASH complex subunit 4): Washc4<em1Ssod>/Washc4<em1Ssod> PMID:33749590
- Uvrag (UV radiation resistance associated gene): Uvrag<Tn(pb-Act-RFP)1.100107015-HRAZhu>/Uvrag<Tn(pb-Act-RFP)1.100107015-HRAZhu> PMID:24081163
- Sort1 (sortilin 1): Sort1<tm1Camo>/Sort1<tm1Camo> PMID:19732768
- Lyset (lysosomal enzyme trafficking factor): Lyset<em1Janc>/Lyset<em1Janc> PMID:36074821; Lyset<em2Janc>/Lyset<em2Janc> PMID:36074821; Lyset<em1Janc>/Lyset<em2Janc> PMID:36074821
- Tpp1 (tripeptidyl peptidase I): Tpp1<tm1Plob>/Tpp1<tm1Plob> PMID:18343701
- Acp2 (acid phosphatase 2, lysosomal): Acp2<tm1Psa>/Acp2<tm1Psa> PMID:9228031
- Spg11 (SPG11, spatacsin vesicle trafficking associated): Spg11<Gt(EUCE0085f05)Hmgu>/Spg11<Gt(EUCE0085f05)Hmgu> PMID:26284655
- Bloc1s2 (biogenesis of lysosomal organelles complex-1, subunit 2): Bloc1s2<tm1Wli>/Bloc1s2<tm1Wli> PMID:27719760
- Ctsl (cathepsin L): Ctsl<tm1Cptr>/Ctsl<tm1Cptr> PMID:25222295
- Borcs6 (BLOC-1 related complex subunit 6): Borcs6<tm1.1(KOMP)Vlcg>/Borcs6<tm1.1(KOMP)Vlcg> PMID:35726782
- Naglu (alpha-N-acetylglucosaminidase (Sanfilippo disease IIIB)): Naglu<tm1Efn>/Naglu<tm1Efn> PMID:17712420
- Borcs5 (BLOC-1 related complex subunit 5): Borcs5<em1Jusb>/Borcs5<em1Jusb> PMID:32553155
- Man2b1 (mannosidase 2, alpha B1): Man2b1<tm1Psa>/Man2b1<tm1Psa> PMID:10400983
- Sgsh (N-sulfoglucosamine sulfohydrolase (sulfamidase)): Sgsh<mps3a>/Sgsh<mps3a> PMID:10561464
- Idua (iduronidase, alpha-L): Idua<tm1Efn>/Idua<tm1Efn> PMID:17101178; Idua<tm1.1Kmke>/Idua<tm1.1Kmke> PMID:19751987
- Clcn7 (chloride channel, voltage-sensitive 7): Clcn7<tm5.1Tjj>/Clcn7<tm5.1Tjj> PMID:24820037
- Lyst (lysosomal trafficking regulator): Lyst<bg>/Lyst<bg> PMID:1113502; Lyst<bg>/Lyst<bg> PMID:6170520; Lyst<bg-Lac>/Lyst<bg-Lac>
- Lamtor1 (late endosomal/lysosomal adaptor, MAPK and MTOR activator 1): Lamtor1<tm1Moka>/Lamtor1<tm1Moka> PMID:19177150
- Glmp (glycosylated lysosomal membrane protein): Glmp<Gt(P084H04)Wrst>/Glmp<Gt(P084H04)Wrst> PMID:24487409
- Gnptab (N-acetylglucosamine-1-phosphate transferase, alpha and beta subunits): Gnptab<tm1Dkji>/Gnptab<tm1Dkji> PMID:26857995
- Atp13a2 (ATPase type 13A2): Atp13a2<tm1.2Wtd>/Atp13a2<tm1.2Wtd> PMID:25855184
- skc37: skc37/skc37
- Coq7 (demethyl-Q 7): Coq7<tm1Tsh>/Coq7<tm1Tsh> PMID:11716496
- Rab7 (RAB7, member RAS oncogene family): Rab7<em2Rwb>/Rab7<+> PMID:37878717
- Hexb (hexosaminidase B): Hexb<lysd>/Hexb<lysd> PMID:31547903
- Borcs7 (BLOC-1 related complex subunit 7): Borcs7<Q87X>/Borcs7<Q87X> PMID:30067980; Borcs7<tm1Bhk>/Borcs7<tm1Bhk> PMID:30067980
- Cln3 (CLN3 lysosomal/endosomal transmembrane protein, battenin): Cln3<tm1Nbm>/Cln3<tm1Nbm> PMID:10527801; Cln3<tm1Mkat>/Cln3<tm1Mkat> PMID:10440905; Cln3<tm1Blda>/Cln3<tm1Blda> PMID:17855597; 1 more
- Mfsd8 (major facilitator superfamily domain containing 8): Mfsd8<tm1a(EUCOMM)Hmgu>/Mfsd8<tm1a(EUCOMM)Hmgu> PMID:24423645
- BC004004 (cDNA sequence BC004004): BC004004<em1Nju>/BC004004<em1Nju> PMID:35820707
- Neu1 (neuraminidase 1): Neu1<tm1Adz>/Neu1<tm1Adz> PMID:12023988
- Fuca1 (fucosidase, alpha-L- 1, tissue): Fuca1<tm1Tlub>/Fuca1<tm1Tlub> PMID:27491075
- Ap3b1 (adaptor-related protein complex 3, beta 1 subunit): Ap3b1<tm1Sms>/Ap3b1<tm1Sms> PMID:11058094; Ap3b1<pe>/Ap3b1<pe> PMID:10381507
- Atp6v0a1 (ATPase, H+ transporting, lysosomal V0 subunit A1): Atp6v0a1<em2Hisa>/Atp6v0a1<em2Hisa> PMID:33833240
- Atm (ataxia telangiectasia mutated): Atm<tm1Awb>/Atm<tm1Awb> PMID:10639172
- Arsa (arylsulfatase A): Arsa<tm1Gie>/Arsa<tm1Gie> PMID:21965315
- Tmem106b (transmembrane protein 106B): Tmem106b<em1Damme>/Tmem106b<em1Damme> PMID:32160553
- Herc2 (HECT and RLD domain containing E3 ubiquitin protein ligase 2): Herc2<Gt(AR0530)Wtsi>/Herc2<+> PMID:27528230
- Cryba1 (crystallin, beta A1): Cryba1<tm1a(EUCOMM)Hmgu>/Cryba1<tm1a(EUCOMM)Hmgu> PMID:26863613
- Hgsnat (heparan-alpha-glucosaminide N-acetyltransferase): Hgsnat<tm1a(EUCOMM)Wtsi>/Hgsnat<tm1a(EUCOMM)Wtsi> PMID:27491071
- Atg5 (autophagy related 5): Atg5<tm1Nmz>/Atg5<tm1Nmz> PMID:15525940
- Plekhm1 (pleckstrin homology and RUN domain containing M1): Plekhm1<tm1.2Hzhao>/Plekhm1<tm1.2Hzhao> PMID:27777970
- Aga (aspartylglucosaminidase): Aga<tm1Pltn>/Aga<tm1Pltn> PMID:9425233; Aga<tm1Vk>/Aga<tm1Vk> PMID:8946839
- Gusb (glucuronidase, beta): Gusb<tm1Sly>/Gusb<tm1Sly> PMID:12403825; Gusb<tm2Sly>/Gusb<tm2Sly> PMID:12403825; Gusb<tm3Sly>/Gusb<tm3Sly> PMID:12403825; 3 more
- Tpcn2 (two pore segment channel 2): Tpcn2<em1Lwbch>/Tpcn2<em1Lwbch> PMID:36641477
- Asah1 (N-acylsphingosine amidohydrolase 1): Asah1<tm1Medin>/Asah1<tm1Medin> PMID:23681708
- Zfyve26 (zinc finger, FYVE domain containing 26): Zfyve26<tm1.1Cahb>/Zfyve26<tm1.1Cahb> PMID:24367272
- Bloc1s1 (biogenesis of lysosomal organelles complex-1, subunit 1): Bloc1s1<tm1.1Wli>/Bloc1s1<tm1.1Wli> PMID:25183008
- Smcr8 (Smith-Magenis syndrome chromosome region, candidate 8 homolog (human)): Smcr8<em1Btlr>/Smcr8<em1Btlr> PMID:30442666
- Kif5b (kinesin family member 5B): Kif5b<tm1Noh>/Kif5b<tm1Noh> PMID:9657148
- Npc2 (NPC intracellular cholesterol transporter 2): Npc2<tm1Plob>/Npc2<tm1Plob> PMID:17389239
- Ncoa7 (nuclear receptor coactivator 7): Ncoa7<em1Pelo>/Ncoa7<em1Pelo> PMID:33340069
- Gaa (glucosidase, alpha, acid): Gaa<tm1Rabn>/Gaa<tm1Rabn> PMID:9668092
- skc38: skc38/skc38
- Vps54 (VPS54 GARP complex subunit): Vps54<wr>/Vps54<wr> PMID:1117319
- Pink1 (PTEN induced putative kinase 1): Pink1<tm1Lex>/Pink1<tm1Lex> PMID:18560593
- Ctsa (cathepsin A): Ctsa<tm1Adz>/Ctsa<tm1Adz> PMID:7590240
- Laptm4b (lysosomal-associated protein transmembrane 4B): Laptm4b<em1Huty>/Laptm4b<em1Huty> PMID:32693673
- Vps35 (VPS35 retromer complex component): Vps35<Gt(RRK261)Byg>/Vps35<+> PMID:26203154

Further genes annotated to more specific terms (4):
- Lgmn (legumain)
- Rab29 (RAB29, member RAS oncogene family)
- Rab8a (RAB8A, member RAS oncogene family)
- Lrrk2 (leucine-rich repeat kinase 2)

Phenotype: abnormal lysosome morphology
any structural anomaly of any of the cytoplasmic, membrane bound vesicles that contain a variety of hydrolases
Identifier: MP:0005058
Synonyms: abnormal lysosome
Parent terms: is a abnormal vacuole morphology
Child terms with annotated genes: accumulation of giant lysosomes in kidney/renal tubule cells (10)
